GO term: luteinizing hormone receptor activity
Species: Gallus gallus
Database: Gene Ontology annotations
Description: Combining with luteinizing hormone (also called lutropin) to initiate a change in cell activity.
Identifier: GO:0004964
Synonyms: LH receptor; LHR; lutropin receptor
Parent terms: is a G protein-coupled receptor activity; is a protein-hormone receptor activity
Aspect: molecular function
Evidence codes: IBA biological aspect of ancestor; IDA direct assay; IEA electronic annotation

Genes annotated directly (1):
- LHCGR (luteinizing hormone/choriogonadotropin receptor): enables, IDA PMID:9545511; IEA; IBA
